Cell type: Myeloid  stem cell, Bone marrow
Species: Homo sapiens
Database: CellMarker 2.0
Papers: The stem cell revolution: on the role of CD164 as a human stem cell marker. NPJ Regenerative medicine 2021 (PMID 34103536)
Tissue: Bone marrow
Condition: normal

Marker genes (1):
- CD164 (CD164 molecule): review (PMID 34103536)
